# follicular thyroid carcinoma

Organism: Danio rerio
Source: Alliance of Genome Resources disease annotations
Evidence codes: IEA electronic annotation

A differentiated thyroid gland carcinoma that has material basis in follicular cells.

Associated genes (6):
- nras (NRAS proto-oncogene, GTPase): implicated via orthology, IEA based on NRAS (Hsa)
- prkar1aa (protein kinase, cAMP-dependent, regulatory, type I, alpha (tissue specific extinguisher 1) a): implicated via orthology, IEA based on Prkar1a (Mmu)
- prkar1ab (protein kinase, cAMP-dependent, regulatory, type I, alpha (tissue specific extinguisher 1) b): implicated via orthology, IEA based on Prkar1a (Mmu)
- ptena (phosphatase and tensin homolog A): implicated via orthology, IEA based on Pten (Mmu)
- ptenb (phosphatase and tensin homolog B): implicated via orthology, IEA based on Pten (Mmu)
- thrb (thyroid hormone receptor beta): implicated via orthology, IEA based on Thrb (Mmu)

Further genes annotated to more specific terms (6):
cbx7b, timm44, psmb9b, psmb9a, cbx7a, ndufa13

Identifier: DOID:3962
Synonyms: follicular adenocarcinoma; follicular adenocarcinomas; follicular adenocarcinoma, well differentiated; follicular carcinoma; follicular carcinoma of the thyroid gland; follicular thyroid carcinomas
Parent terms: is a differentiated high-grade thyroid carcinoma
Child terms with annotated genes: oncocytic carcinoma of the thyroid (6)
